# histone H4K8 acetyltransferase activity

Organism: Gallus gallus
Source: Gene Ontology annotations
Aspect: molecular function
Evidence codes: IEA electronic annotation; ISS sequence or structural similarity

Catalysis of the reaction: acetyl-CoA + histone H4 L-lysine (position 8) = CoA + histone H4 N6-acetyl-L-lysine (position 8).

Genes annotated directly (3):
- ING3 (inhibitor of growth family member 3): enables, IEA
- KAT6A (lysine acetyltransferase 6A): enables, IEA
- MEAF6 (MYST/Esa1-associated factor 6): contributes to, ISS

Genes annotated directly: contributes to, IEA (6):
A0A8V0X885 ING4 JADE1 BRPF3 BRD1 BRPF1

Identifier: GO:0043996
Synonyms: histone acetylase activity (H4-K8 specific); histone acetyltransferase activity (H4-K8 specific); histone lysine N-acetyltransferase activity (H4-K8 specific)
Parent terms: is a histone H4 acetyltransferase activity
